Organism: Homo sapiens
Source: Harmonizome dataset NURSA Protein-Protein Interactions
Set type: interacting protein
Association: protein-protein associations by co-occurrence of proteins in complexes recovered using IP-MS
Measurement: protein complex by immuno-precipitation followed by mass spectrometry

Genes (4):
EMSY, SIN3B, PHF12, MORF4L1

Gene set: KDM5A
lysine (K)-specific demethylase 5A. This gene encodes a member of the Jumonji, AT-rich interactive domain 1 (JARID1) histone demethylase protein family. The encoded protein plays a role in gene regulation through the histone code by specifically demethylating lysine 4 of histone H3. The encoded protein interacts with many other proteins, including retinoblastoma protein, and is implicated in the transcriptional regulation of Hox genes and cytokines. This gene may play a role in tumor progression. [provided by RefSeq, Aug 2013] (NCBI Entrez Gene Database, 5927)
Link: http://www.ncbi.nlm.nih.gov/gene/5927
